Organism: Homo sapiens
Source: Harmonizome dataset GeneRIF Biological Term Annotations
Set type: biological term
Association: gene-biological term associations from literature-supported statements describing functions of genes
Measurement: association by literature curation

Genes (12):
PCOLCE, HIF1A, GNAS, PRG4, IL6R, TNFRSF11B, CCL2, TNF, IRAK3, IL6, ERCC1, TNFSF11

Gene list: loosening
